Disease: dermatopathia pigmentosa reticularis
Species: Mus musculus
Database: Alliance of Genome Resources disease annotations
Description: An ectodermal dysplasia characterized by reticulate hyperpigmentation, noncicatricial alopecia, and onychodystrophy that has material basis in heterozygous mutation in the KRT14 gene on chromosome 17q21.2.
Identifier: DOID:0111342
Synonyms: DPR
Parent terms: is a autosomal dominant disease; is a ectodermal dysplasia; is a nail disease; is a Hyperpigmentation; is a Skin Neoplasms; is a alopecia
Evidence codes: IEA electronic annotation

Associated genes (1):
- Krt14 (keratin 14): implicated via orthology, IEA based on KRT14 (Hsa)
